Organism: Mus musculus
Source: MSigDB 2026.2.Mm, Mammalian Phenotype Ontology

Members (5):
Atad1 Cdc42ep4 Gpr158 Gria2 Syngap1

Set: MP_ENHANCED_AMPA_MEDIATED_SYNAPTIC_CURRENTS
increase in the measured amplitude, current density or duration of response to stimulation of AMPA receptors
Exact source: MP:0011002
